Transcription factor: NAC101 (AT5G62380)
Species: Arabidopsis thaliana
Database: AGRIS AtRegNet

Confirmed direct targets, activated, PMID 18952777 (4):
AtMYB103, KNAT7, MYB46, NAC010

Confirmed direct targets, activated, PMID 19808805 (1):
- MYB83 (myb domain protein 83)

Confirmed direct targets, activated, PMID 20952636 (4):
XCP2, MC9, XCP1, SBTI1.1

Confirmed direct targets, activated, PMID 25265867 (1):
- VND7 (vascular related NAC-domain protein 7)
